culture supernatant
Homo sapiens, Harmonizome dataset TISSUES Text-mining Tissue Protein Expression Evidence Scores

The clear fluid above a sediment or precipitate of a cell culture. (BRENDA Tissue and Enzyme Source Ontology, BTO_0002217)

Set type: tissue
Association: protein-tissue associations from automated text-mining of biomedical literature
Measurement: association by text-mining

Genes (537):
IL1B, TNF, IL2, IL6, IL1A, CD4, CSF2, CXCL8, IL10, IL4, TGFB1, CD79A, CCL2, CCL3, MMP2, IFNA1, MMP9, ICAM1, TLR4, IL2RA, TIMP1, CD86, MMP1, FN1, IGHV3-30,
TLR2, ALB, IL5, MIF, CD80, CD40, CXCL10, LTA, IL1RN, CSN1S1, MMP3, PLG, THY1, FCER2, NOS2, IL18, CD69, TIMP2, IL3, LYZ, IL17A, ITGAM, HLA-G, ANXA5, VEGFA,
CCL17, CD19, CCR5, ERVW-1, TOX, PRF1, CD83, HMGB1, IL13, PTGS2, CCL4, FOXP3, NFKBIA, IL15, ALPG, ALPL, ALPP, VCAM1, FGF2, TSPO, MANBA, OSM, TPT1, IFNG, CCL13,
MMP13, IDO1, CD34, DEFB4A, STX2, NELFCD, TF, TNFRSF1A, CD14, CXCL5, HSPD1, TFRC, CCL5, CXCL1, TGFB2, ST8SIA2, CAT, IFNB1, PLAU, HLA-B, CD44, CD40LG, ATL2, FASLG, C5AR1,
CASP3, IL16, MAF, NCAM1, SERPINB6, ELANE, GLB1, CXCL12, ACP3, SELE, TLR3, CCL22, SERPINA5, TLR5, PMFBP1, CARD17P, LTF, TLR9, HLA-C, ACOT1, STAT1, NOD1, IL6R, STIL, TSN,
F3, TNFRSF11B, TNFRSF1B, GZMB, CXCL9, SOD2, INS, IL21, JUN, PLAT, NOD2, EDN1, RGMA, B2M, TBX21, MYD88, XYLT1, ELP2, CXCL16, STX1B, RBP3, MRPS33, CD5, SPG7, ADAM10,
CTLA4, CD38, GAPDH, CAMP, IFNA2, SKAP2, KLK11, SELL, CCL18, CSF1, MGAM, STAT3, STX1A, NGF, ZNF174, MUC5B, AKT1, CD58, MMP14, HSPA4, SERPINB8, STK16, PDGFB, CXCL2, TOR2A,
IL7, MAFG, RCE1, GATA3, LAP3, C1R, PI3, CD68, TLR7, MMUT, ADAM17, TLR1, TNFSF10, F2RL1, CTRL, CRP, CTSG, CD93, HDAC11, FURIN, MIA, CCR3, DAZAP2, GIN1, CXCL3,
NDUFA5, KLRK1, LY96, IGF1, MAPK14, ZFYVE9, SERPINC1, SDC1, PIGZ, KIR2DL1, KITLG, NDUFAB1, HLA-A, ANG, SCN10A, CD33, VIL1, CD55, LGALS3, TAT, CCL20, SERPINA4, CCL4L2, RPF2, NOS3,
CTSL, ITGAL, XYLT2, KIR2DL3, CCL4L1, CD276, MMP7, PSMB1, LPO, LAMP1, C1S, DEFB103B, IDNK, HAS1, F8, C3, PARP1, IL31RA, CTSS, TRAC, ACTB, CD27, EXOSC9, CCL24, ARHGAP42,
GUSB, IFNA4, HMGN2, CALM3, TNFSF8, CALM2, PLA2G1B, CALM1, CDSN, ROMO1, DNTT, CXCR2, ACTG1, HLA-E, FGF1, TRAF6, ADSL, CHIA, CTSC, CLC, HP, CFH, SNRPD2, VWF, B3GAT1,
TIGD1, BDNF, CXCL6, SERPING1, SNHG12, HPR, CXCR3, TXN, ACOT4, FUT4, TNFSF13B, LGR5, CXCR1, BCKDHA, IL32, MMP8, SKA3, CD9, CALR, PLAUR, CST4, TLR6, KRT19, IQUB, DEFB103A,
CD81, RNASEH2A, PGF, REPS1, RHD, VPS4B, TSKU, MT3, MAF1, EBI3, MAPK8, CFHR1, TMEM11, EPO, CPB1, IL22, MBP, THPO, PPBP, MPO, VEGFC, CPN1, CLEC17A, EBAG9, IL27,
APOE, MUC1, IRF1, TECR, FAM20C, MOGS, TGFB3, RBSN, FLT1, CTSB, ITGA4, PPARG, SERPINA2, RNASE2, GYPE, ACE, SLPI, TLR8, RAF1, SERPINF2, NPL, QPCTL, IL12RB1, SAV1, CXCR6,
CCL11, PAEP, LRBA, AFP, CCN2, NANP, RNASE3, BAX, EXO1, PIGR, PRTN3, ATP2C1, HAS2, TLR10, NACA3P, THBD, MET, MYBL1, IFNW1, DEFA6, TG, IRAK4, HTRA1, TAC1, IFITM3,
IKBKB, C1RL, VSIR, CASP8, CD63, ZMPSTE24, HRH1, GNLY, GP5, TSLP, LGALS3BP, AMBP, DUSP13B, YME1L1, MMP12, GZMA, TOLLIP, MSLN, TNFRSF10C, HAS3, LEP, PRRC2A, SPP1, CFB, MMP11,
SCARB1, MGAT4C, S100B, EGFR, HSPA9, LGALS1, MRPL58, HPX, NLRP3, PLA2G10, SKA2, SERPINE1, SPEG, CCR7, MTMR12, ULBP2, NKAIN2, SERPINA1, ANXA1, ACKR1, LRRC25, RPSA, DEFA5, CR1, F2R,
G3BP2, FNDC1, DYNC1I2, CD163, SAG, FOS, APOH, HBA2, TP53, DNAH8, SIL1, DNAJC7, RAET1L, EPX, MMP10, FLT3, HBEGF, LILRA1, SEBOX, CCL8, MAPK3, HBA1, CDIPT, F7, GFER,
CCR8, SUMF2, SPINT1, NACA, CIITA, RTP1, HMOX1, LGALS7, F9, RAET1G, ODF4, CCR2, LONP1, KRAS, CHD7, CBS, CD59, HYOU1, ELAVL3, RCN1, FCGR1A, ASGR2, PHOSPHO2, MPHOSPH9, SCARB2,
TCHH, PDE4A, KDR, ATN1, CKLF, ASGR1, HGF, CMKLR2, CMA1, ENGASE, TFPI, CTSD, IL7R, LIFR, COL18A1, COMP, FGF7, MAP3K2, SHMT1, IL18BP, LOXL1, MATN3, IFT122, CFP, CD36,
CSN2, SKA1, SPON1, LAMC3, FUT2, PNMA2, SUB1, STAT4, F12, COL1A2, CXCL11, CD7, ERBB2, RHOXF2, PTGS1, IL18R1, IFNA7, KRTDAP, LTB, INF2, REPS2, LBP, NGLY1, CSF1R, YJU2B,
G3BP1, AGER, TJP1, MAPRE2, LPA, CADM1, ACAN, CD209, CLK3, FGF9, PRDX6, NR1I2
